# protein desumoylation

Organism: Drosophila melanogaster
Source: Gene Ontology annotations
Aspect: biological process
Evidence codes: IBA biological aspect of ancestor; IDA direct assay; IMP mutant phenotype; ISS sequence or structural similarity

The process in which a SUMO protein (small ubiquitin-related modifier) is cleaved from its target protein.

Genes annotated directly (4):
- velo (veloren): involved in, IBA; ISS PMID:22699913
- CG32110 (uncharacterized protein): involved in, IBA; ISS PMID:22699913
- pira (pirate): involved in, IBA; ISS PMID:22699913
- Ulp1 (Ulp1): involved in, IDA PMID:15294908; IMP PMID:24077307; IBA; ISS PMID:22699913

Identifier: GO:0016926
Synonyms: desumoylation; protein desumolation
Parent terms: is a peptidyl-lysine modification; is a protein modification by small protein removal
